Organism: Xenopus tropicalis
Source: Gene Ontology annotations
Aspect: molecular function
Evidence codes: IBA biological aspect of ancestor

Genes annotated directly (1):
- bdp1: enables, IBA

GO term: TFIIIC-class transcription factor complex binding
Binding to a general RNA polymerase III transcription factor belonging to the TFIIC complex, one of the factors involved in formation of the preinitiation complex (PIC) by RNA polymerase III.
Identifier: GO:0001156
Synonyms: TFIIIC-class transcription factor binding
Parent terms: is a RNA polymerase III general transcription initiation factor binding
